Organism: Mus musculus
Source: miEAA, GO Annotations indirect mature

microRNAs (16):
- mmu-miR-449b
- mmu-miR-449a-5p
- mmu-miR-3089-5p
- mmu-miR-34b-5p
- mmu-miR-5135
- mmu-miR-449c-5p
- mmu-miR-1195
- mmu-miR-804
- mmu-miR-665-3p
- mmu-miR-3084-3p
- mmu-miR-5107-5p
- mmu-miR-706
- mmu-miR-34a-5p
- mmu-miR-709
- mmu-miR-34c-5p
- mmu-miR-298-5p

microRNA set: cis-trans isomerase activity (GO:0016859)
